Organism: Homo sapiens
Source: PanglaoDB
Organ: Skeletal muscle
Germ layer: Mesoderm

Canonical markers (36):
- ASB5 (ankyrin repeat and SOCS box containing 5)
- BARX2 (BARX homeobox 2)
- BDKRB1 (bradykinin receptor B1)
- BMI1 (BMI1 proto-oncogene, polycomb ring finger)
- CALCR (calcitonin receptor)
- CAV1 (caveolin 1)
- CDCP1 (CUB domain containing protein 1)
- CDH15 (cadherin 15)
- CXCL1 (C-X-C motif chemokine ligand 1)
- CXCR4 (C-X-C motif chemokine receptor 4)
- GAL (galanin and GMAP prepropeptide)
- HEYL (hes related family bHLH transcription factor with YRPW motif like)
- HMOX1 (heme oxygenase 1)
- HOXC10 (homeobox C10)
- IRF2 (interferon regulatory factor 2)
- ITGA7 (integrin subunit alpha 7)
- MET (MET proto-oncogene, receptor tyrosine kinase)
- MSTN (myostatin)
- MYF5 (myogenic factor 5)
- MYOD1 (myogenic differentiation 1)
- NCAM1 (neural cell adhesion molecule 1)
- NFATC2 (nuclear factor of activated T cells 2)
- NOTCH3 (notch receptor 3)
- PAX3 (paired box 3)
- PAX7 (paired box 7)
- PEG3 (paternally expressed 3)
- RUNX1 (RUNX family transcription factor 1)
- SCRIB (scribble planar cell polarity protein)
- SIX1 (SIX homeobox 1)
- SOX8 (SRY-box transcription factor 8)
- SPRY1 (sprouty RTK signaling antagonist 1)
- SRXN1 (sulfiredoxin 1)
- TNFRSF12A (TNF receptor superfamily member 12A)
- TRIM32 (tripartite motif containing 32)
- VAMP2 (vesicle associated membrane protein 2)
- VCAM1 (vascular cell adhesion molecule 1)

Other markers (7):
- DMD (dystrophin)
- ERBB2 (erb-b2 receptor tyrosine kinase 2)
- MESP1 (mesoderm posterior bHLH transcription factor 1)
- CDH1 (cadherin 1)
- ISL1 (ISL LIM homeobox 1)
- TCF21 (transcription factor 21)
- FOXK1 (forkhead box K1)

Cell type: Satellite cells
